Cell type: Taste bud cell, Taste bud
Species: Mus musculus
Database: CellMarker 2.0
Cell Ontology: CL:0000209
Papers: Immunocytochemical localization of the L1 and N-CAM cell adhesion molecules and their shared carbohydrate epitope L2/HNK-1 in the developing and differentiated gustatory papillae of the mouse tongue. Journal of neurocytology 1992 (PMID 1371155)
Tissue: Taste bud
Condition: normal

Marker genes (1):
- HNK-1: experiment (PMID 1371155)
